Organism: Danio rerio
Source: Gene Ontology annotations
Aspect: molecular function
Evidence codes: IBA biological aspect of ancestor; IEA electronic annotation; ISS sequence or structural similarity

Genes annotated directly (3):
- ldha: enables, IEA; ISS; IBA
- ldhba: enables, IEA; IBA
- ldhbb: enables, IEA; IBA

GO term: L-lactate dehydrogenase (NAD+) activity
Catalysis of the reaction: (S)-lactate + NAD+ = pyruvate + NADH + H+.
Identifier: GO:0004459
Parent terms: is a L-2-hydroxycarboxylate dehydrogenase (NAD+) activity; is a L-lactate dehydrogenase activity
